Curated Gene Ontology annotations of one organism
Evidence codes: ISS sequence or structural similarity

mitochondrial inner membrane (cellular component, GO:0005743)
- MT-ND3 (NADH-ubiquinone oxidoreductase chain 3): located in, ISS

mitochondrial electron transport, NADH to ubiquinone (biological process, GO:0006120)
- MT-ND3: involved in, ISS

NADH dehydrogenase (ubiquinone) activity (molecular function, GO:0008137)
- MT-ND3: enables, ISS

Organism: Podomys floridanus
